resistance to chemicals: decreased (cobalt chloride hexahydrate)
Saccharomyces cerevisiae S288C, Saccharomyces Genome Database phenotype annotations

Parent terms: is a resistance to chemicals: decreased

Genes whose perturbation gives this phenotype (33):
- OPI3 (bifunctional phosphatidyl-N-methylethanolamine N-methyltransferase/phosphatidyl-N-dimethylethanolamine N-methyltransferase): null, classical genetics, moderately sensitive (40-70% reduction in colony size); identified as a select oxygen-responding (an PMID:23467670
- SYT1 (Arf family guanine nucleotide exchange factor SYT1): null, classical genetics, highly sensitive (70-100% reduction in colony size); identified as a select oxygen-responding (anoxi PMID:23467670
- ROX1 (Rox1p): null, classical genetics, highly sensitive (70-100% reduction in colony size); identified as a select oxygen-responding (anoxi PMID:23467670
- VPS41 (Vps41p): null, classical genetics, highly sensitive (70-100% reduction in colony size); identified as a select oxygen-responding (anoxi PMID:23467670
- FET3 (ferroxidase FET3): null, homozygous diploid, systematic mutation set PMID:24360837
- ATX1 (copper metallochaperone ATX1): null, homozygous diploid, systematic mutation set PMID:24360837
- VPS52 (Vps52p): null, classical genetics, highly sensitive (70-100% reduction in colony size); identified as a select oxygen-responding (anoxi PMID:23467670
- VAM3 (SNAP receptor VAM3): null, classical genetics, moderately sensitive (40-70% reduction in colony size); identified as a select oxygen-responding (an PMID:23467670
- FTR1 (high-affinity iron permease FTR1): null, homozygous diploid, systematic mutation set PMID:24360837
- YDR269C: null, homozygous diploid, systematic mutation set PMID:24360837
- MLH1 (mismatch repair ATPase MLH1): null, classical genetics, moderately sensitive (40-70% reduction in colony size); identified as a select oxygen-responding (an PMID:23467670
- QCR9 (ubiquinol--cytochrome-c reductase subunit 9): null, classical genetics, moderately sensitive (40-70% reduction in colony size); identified as a select oxygen-responding (an PMID:23467670
- GEF1 (Gef1p): null, homozygous diploid, systematic mutation set PMID:24360837
- UBX2 (Ubx2p): null, classical genetics, highly sensitive (70-100% reduction in colony size); identified as a select oxygen-responding (anoxi PMID:23467670
- GAL11 (Gal11p): null, classical genetics, moderately sensitive (40-70% reduction in colony size); identified as a select oxygen-responding (an PMID:23467670
- BUD3 (Bud3p): null, classical genetics, moderately sensitive (40-70% reduction in colony size); identified as a select oxygen-responding (an PMID:23467670
- SCD6 (Scd6p): null, classical genetics, moderately sensitive (40-70% reduction in colony size); identified as a select oxygen-responding (an PMID:23467670
- PAA1 (polyamine acetyltransferase): null, classical genetics, moderately sensitive (40-70% reduction in colony size); identified as a select oxygen-responding (an PMID:23467670
- MAC1 (Mac1p): null, classical genetics, highly sensitive (70-100% reduction in colony size); identified as a select oxygen-responding (anoxi PMID:23467670
- SER1 (O-phospho-L-serine:2-oxoglutarate transaminase): null, classical genetics, moderately sensitive (40-70% reduction in colony size); identified as a select oxygen-responding (an PMID:23467670
- IDP2 (isocitrate dehydrogenase (NADP(+)) IDP2): null, classical genetics, moderately sensitive (40-70% reduction in colony size); identified as a select oxygen-responding (an PMID:23467670
- KHA1 (Kha1p): null, classical genetics, moderately sensitive (40-70% reduction in colony size); identified as a select oxygen-responding (an PMID:23467670
- POP2 (CCR4-NOT core DEDD family RNase subunit POP2): null, classical genetics, highly sensitive (70-100% reduction in colony size); identified as a select oxygen-responding (anoxi PMID:23467670
- VMA4 (H(+)-transporting V1 sector ATPase subunit E): null, classical genetics, highly sensitive (70-100% reduction in colony size); identified as a select oxygen-responding (anoxi PMID:23467670
- COX7 (cytochrome c oxidase subunit VII): null, classical genetics, moderately sensitive (40-70% reduction in colony size); identified as a select oxygen-responding (an PMID:23467670
- MGA2 (Mga2p): null, classical genetics, highly sensitive (70-100% reduction in colony size); identified as a select oxygen-responding (anoxi PMID:23467670
- YDR271C: null, homozygous diploid, systematic mutation set PMID:24360837
- CCC2 (Cu(2+)-transporting P-type ATPase CCC2): null, homozygous diploid, systematic mutation set PMID:24360837
- HMG2 (hydroxymethylglutaryl-CoA reductase (NADPH) HMG2): null, classical genetics, highly sensitive (70-100% reduction in colony size); identified as a select oxygen-responding (anoxi PMID:23467670
- JLP1 (sulfonate dioxygenase): null, classical genetics, moderately sensitive (40-70% reduction in colony size); identified as a select oxygen-responding (an PMID:23467670
- HOM6 (homoserine dehydrogenase): null, classical genetics, moderately sensitive (40-70% reduction in colony size); identified as a select oxygen-responding (an PMID:23467670
- CPA1 (carbamoyl-phosphate synthase (glutamine-hydrolyzing) CPA1): null, classical genetics, moderately sensitive (40-70% reduction in colony size); identified as a select oxygen-responding (an PMID:23467670
- YKL177W: null, classical genetics, moderately sensitive (40-70% reduction in colony size); identified as a select oxygen-responding (an PMID:23467670
